regulation of SNARE complex assembly
Macaca mulatta, Gene Ontology annotations

Any process that modulates the frequency, rate or extent of assembly of the SNARE complex. The SNARE complex is a protein complex involved in membrane fusion; a stable ternary complex consisting of a four-helix bundle, usually formed from one R-SNARE and three Q-SNAREs with an ionic layer sandwiched between hydrophobic layers.

Identifier: GO:0035542
Parent terms: is a regulation of protein-containing complex assembly
Regulates: regulates SNARE complex assembly
Child terms with annotated genes: positive regulation of SNARE complex assembly (1); negative regulation of SNARE complex assembly (2)
Aspect: biological process
Evidence codes: IEA electronic annotation

Genes annotated directly (2):
- LRRK2 (leucine rich repeat kinase 2): involved in, IEA
- STXBP6 (syntaxin binding protein 6): involved in, IEA

Further genes annotated to more specific terms (3):
ANKRD27, SNCA, PRRT2
